Organism: Mus musculus
Source: miEAA, miRWalk GO mature

microRNAs (2):
- mmu-miR-124-3p
- mmu-miR-541-5p

microRNA set: GO0034259 negative regulation of rho gtpase activity
